Xanthinuria Type I
Homo sapiens, SMPDB, Enrichment Map gene sets

Identifier: SMP0000512

Genes (37):
ADA ADCY2 ADSL ADSS2 AK1 AMPD1 APRT ATAD1 ATIC DGUOK ENTPD5 ENTPD8 GART GDA GMPR GMPS GUCY1A2 GUCY1B1 GUK1 HPRT1 IMPDH1 ITPA NME6 NT5C2 NUDT2
NUDT5 PAICS PDE10A PDE4D PFAS PNP PPAT PRPS1L1 RRM1 RRM2 TXN XDH
